Organism: Homo sapiens
Source: Human Phenotype Ontology gene annotations

Genes with this phenotype in their diseases (1):
- ALDH4A1 (aldehyde dehydrogenase 4 family member A1): hyperprolinemia type 2 (OMIM:239510)

Phenotype: Elevated circulating 1-pyrroline-5-carboxylic acid concentration
The concentration of delta-1-pyrroline-5-carboxylate in the blood circulation is above the upper limit of normal.
Identifier: HP:6000694
Synonyms: Elevated circulating delta-1-pyrroline-5-carboxylate concentration
Parent terms: is a Abnormal circulating monocarboxylic acid concentration
